Organism: Homo sapiens
Source: Probes & Drugs

Targets (14):
- HSD17B10 (hydroxysteroid 17-beta dehydrogenase 10): biochemical pActivity 4.9
- EGFR (epidermal growth factor receptor): biochemical pActivity 4.59
- RAB9A (RAB9A, member RAS oncogene family): biochemical pActivity 6.2
- RELA (RELA proto-oncogene, NF-kB subunit): biochemical pActivity 5.49
- NFKB1 (nuclear factor kappa B subunit 1): biochemical pActivity 5.49
- TP53 (tumor protein p53): biochemical pActivity 4.9
- HSF1 (heat shock transcription factor 1): cellular pActivity 4.45
- NPC1 (NPC intracellular cholesterol transporter 1): biochemical pActivity 5.7
- LMNA (lamin A/C): biochemical pActivity 4.55
- HTT (huntingtin): biochemical pActivity 4.75
- SMN1 (survival of motor neuron 1, telomeric): biochemical pActivity 5.55
- AMPC: biochemical pActivity 4.2
- RORC (RAR related orphan receptor C): biochemical pActivity 4.62
- NFKB2 (nuclear factor kappa B subunit 2): biochemical pActivity 5.49

Compound: PD241136
